Disease: distal arthrogryposis type 3
Species: Rattus norvegicus
Database: Rat Genome Database disease ontology annotations
Description: A distal arthrogryposis characterized by distal arthrogryposis with short stature and cleft palate that has material basis in heterozygous mutation in the PIEZO2 gene on chromosome 18p11.22-p11.21.
Identifier: DOID:0111607
Synonyms: camptodactyly, cleft palate, and clubfoot; camptodactyly-cleft palate-clubfoot syndrome; DA3; distal arthrogryposis multiplex congenita, type 2a; distal arthrogryposis multiplex congenita, type IIa; Gordon syndrome
Parent terms: is a distal arthrogryposis; is a autosomal dominant disease; is a clubfoot; is a cleft palate; is a Congenital Hand Deformities
Evidence codes: ISO sequence orthology

Genes annotated directly (1):
- Piezo2 (piezo-type mechanosensitive ion channel component 2): ISO from OMIM; ISO from ClinVar PMID:24726473
